female germ-line cyst formation (GO:0048135)
Drosophila melanogaster, FlyEnrichr library GO Biological Process GeneRIF

Set type: genes linked to the term through PubMed papers that mention both

Genes (18):
Acf, ALiX, AMPKalpha, aub, bel, eyg, InR, Madm, Pak, Rbfox1, shrb, Src64B, mTor, woc, Yp1, Yp2, Yp3, zfh1
